Organism: Homo sapiens
Source: DSigDB
Evidence: PubChem bioassay activity

Targets (9):
- PTGER2 (prostaglandin E receptor 2)
- HCRTR1 (hypocretin receptor 1)
- BAZ2B (bromodomain adjacent to zinc finger domain 2B): Potency 39.8107 uM
- DRD2 (dopamine receptor D2)
- NPY1R (neuropeptide Y receptor Y1)
- MAP4K2 (mitogen-activated protein kinase kinase kinase kinase 2)
- NPY2R (neuropeptide Y receptor Y2)
- OXTR (oxytocin receptor)
- DRD1 (dopamine receptor D1): Potency 8.9125 uM

Compound: carvedilol
